Organism: Homo sapiens
Source: SynGO expert annotations, shown on human orthologs

Genes annotated directly (130):
- SCN2A (sodium voltage-gated channel alpha subunit 2): (Intact tissue, Antibody, Electron Microscopy) PMID 22528969
- NCSTN (nicastrin): (Intact tissue, Antibody, Western blot, Biochemical fractionation) PMID 20126630
- STX1A (syntaxin 1A): (Intact tissue, Antibody, Electron Microscopy, Microscopy) PMID 8301329
- CACNA1B (calcium voltage-gated channel subunit alpha1 B): (Cultured neurons, Antagonist / agonist, Super resolution) PMID 7993621
- APH1A (aph-1A gamma-secretase subunit): (Intact tissue, Antibody, Western blot, Biochemical fractionation) PMID 20126630
- GRM7 (glutamate metabotropic receptor 7): (Intact tissue, Antibody, Electron Microscopy) PMID 8604049
- KCNA2 (potassium voltage-gated channel subfamily A member 2): (Intact tissue, Antibody, Confocal) PMID 14614103
- GLRA3 (glycine receptor alpha 3): (Intact tissue, Genetic transformation, Whole-cell patch clamp) PMID 26851771
- GRIA3 (glutamate ionotropic receptor AMPA type subunit 3): (Intact tissue, Antibody, Western blot, Biochemical fractionation) PMID 16903873
- SCN10A (sodium voltage-gated channel alpha subunit 10): (Cultured neurons, Antibody, Confocal) PMID 19162133
- IGSF8 (immunoglobulin superfamily member 8): (Intact tissue, Cultured neurons, Antibody, Mass-spectrometry, Biochemical fractionation, Confocal) PMID 33057002
- KCNJ11 (potassium inwardly rectifying channel subfamily J member 11): (Intact tissue, Antibody, Electron Microscopy) PMID 17883401
- PODXL (podocalyxin like): (Intact tissue, Antibody, Electron Microscopy) PMID 20706633
- EFNB3 (ephrin B3): (Intact tissue, Antibody, Confocal) PMID 16571754
- KCNA3 (potassium voltage-gated channel subfamily A member 3): (Intact tissue, Antibody, Confocal) PMID 14614103
- CDH9 (cadherin 9): (Cultured neurons, Over-expression, Confocal) PMID 21867881
- ANO1 (anoctamin 1): (Intact tissue, Antibody, Electron Microscopy, Confocal) PMID 23840801
- GABBR1 (gamma-aminobutyric acid type B receptor subunit 1): (Intact tissue, Antibody, Electron Microscopy) PMID 17924569; (Intact tissue, Antibody, Electron Microscopy, Microscopy) PMID 14657159
- GLRA1 (glycine receptor alpha 1): (Intact tissue, Antibody, Electron Microscopy) PMID 23175852
- KCNQ5 (potassium voltage-gated channel subfamily Q member 5): (Intact tissue, Antibody, Confocal) PMID 21666672; (Intact tissue, Antibody, Microscopy) PMID 17912742
- FLRT2 (fibronectin leucine rich transmembrane protein 2): (Intact tissue, Antibody, Confocal) PMID 34744626
- ATP2B3 (ATPase plasma membrane Ca2+ transporting 3): (Intact tissue, Antibody, Electron Microscopy) PMID 17183553
- GRIK4 (glutamate ionotropic receptor kainate type subunit 4): (Intact tissue, Antibody, Electron Microscopy) PMID 12954862; (Intact tissue, Antibody, Electron Microscopy) PMID 16360275
- ADORA2A (adenosine A2a receptor): (Intact tissue, Antibody, Electron Microscopy) PMID 16952160
- PTPRD (protein tyrosine phosphatase receptor type D): (Intact tissue, Over-expression, Electron Microscopy) PMID 32347567; (Intact tissue, Antibody, Confocal) PMID 29024665
- LPAR1 (lysophosphatidic acid receptor 1): (Intact tissue, Antibody, Confocal) PMID 25996636
- PTPRS (protein tyrosine phosphatase receptor type S): (Intact tissue, Cultured neurons, Antibody, Confocal) PMID 21262467
- NRXN1 (neurexin 1): (Intact tissue, Genetic transformation, Antibody, Electron Microscopy) PMID 19036990; (Cultured neurons, Over-expression, Super resolution) PMID 27872870
- CASR (calcium sensing receptor): (Intact tissue, Antibody, Confocal, Biochemical fractionation, Western blot) PMID 20052292
- SLC6A1 (solute carrier family 6 member 1): (Intact tissue, Antibody, Electron Microscopy) PMID 25120439; (Intact tissue, Antibody, Electron Microscopy) PMID 24368619
- GRM2 (glutamate metabotropic receptor 2): (Cultured neurons, Genetic transformation, Super resolution, Fluorescence recovery after photobleaching) PMID 35511883
- NPY1R (neuropeptide Y receptor Y1): (Intact tissue, Antibody, Electron Microscopy) PMID 11891789
- CADM3 (cell adhesion molecule 3): (Intact tissue, Cultured neurons, Antibody, Electron Microscopy, Confocal) PMID 15741237
- KCNH1 (potassium voltage-gated channel subfamily H member 1): (Intact tissue, Antibody, Electron Microscopy) PMID 25556795
- SLC6A7 (solute carrier family 6 member 7): (Intact tissue, Antibody, Electron Microscopy, Wide-field fluorescence) PMID 9870934
- CNTNAP2 (contactin associated protein 2): (Cultured neurons, Antibody, Confocal, Microscopy) PMID 26217189
- CNR1 (cannabinoid receptor 1): (Intact tissue, Genetic transformation, Antibody, Electron Microscopy) PMID 27828947
- DRD1 (dopamine receptor D1): (Intact tissue, Antibody, Electron Microscopy) PMID 27035941; (Intact tissue, Antibody, Electron Microscopy) PMID 18340460
- DRD2 (dopamine receptor D2): (Intact tissue, Antibody, Electron Microscopy) PMID 27035941; (Intact tissue, Antibody, Electron Microscopy) PMID 18340460
- NCAM1 (neural cell adhesion molecule 1): (Intact tissue, Antibody, Electron Microscopy) PMID 2592994
- OPRM1 (opioid receptor mu 1): (Intact tissue, Antibody, Electron Microscopy) PMID 11312309
- ADCY8 (adenylate cyclase 8): (Intact tissue, Antibody, Western blot, Biochemical fractionation) PMID 17335981
- SLC4A8 (solute carrier family 4 member 8): (Intact tissue, Cultured neurons, Antibody, Electron Microscopy, Confocal, Biochemical fractionation, Western blot) PMID 21593314
- CACNA1C (calcium voltage-gated channel subunit alpha1 C): (Intact tissue, Antibody, Electron Microscopy) PMID 18067152
- EFNB1 (ephrin B1): (Cultured neurons, Antibody, Confocal) PMID 19915143
- KCNJ6 (potassium inwardly rectifying channel subfamily J member 6): (Intact tissue, Antibody, Electron Microscopy) PMID 19558451
- HTR2A (5-hydroxytryptamine receptor 2A): (Intact tissue, Antibody, Electron Microscopy) PMID 12535944
- PCDH17 (protocadherin 17): (Intact tissue, Antibody, Electron Microscopy, Super resolution, Western blot) PMID 23684785
- GRIN2B (glutamate ionotropic receptor NMDA type subunit 2B): (Intact tissue, Antibody, Electron Microscopy) PMID 19666514
- GRIK1 (glutamate ionotropic receptor kainate type subunit 1): (Intact tissue, Antibody, Electron Microscopy) PMID 16360275
- CHRNA6 (cholinergic receptor nicotinic alpha 6 subunit): (Intact tissue, Antibody, Western blot, Biochemical fractionation) PMID 24607281
- CHRM1 (cholinergic receptor muscarinic 1): (Intact tissue, Antibody, Electron Microscopy) PMID 8182478
- PSENEN (presenilin enhancer, gamma-secretase subunit): (Intact tissue, Antibody, Western blot, Biochemical fractionation) PMID 20126630
- SCN1A (sodium voltage-gated channel alpha subunit 1): (Intact tissue, Antibody, Confocal) PMID 18079688
- KCNC2 (potassium voltage-gated channel subfamily C member 2): (Intact tissue, Antibody, Electron Microscopy) PMID 10531438
- SLC1A2 (solute carrier family 1 member 2): (Intact tissue, Antibody, Electron Microscopy) PMID 21258616
- CNTNAP4 (contactin associated protein family member 4): (Intact tissue, Cultured neurons, Over-expression, Antibody, Wide-field fluorescence, Western blot, Biochemical fractionation) PMID 24870235
- SLC6A9 (solute carrier family 6 member 9): (Intact tissue, Antibody, Electron Microscopy) PMID 15749988
- L1CAM (L1 cell adhesion molecule): (Intact tissue, Antibody, Electron Microscopy) PMID 16537644
- ADAM23 (ADAM metallopeptidase domain 23): (Intact tissue, Antibody, Microscopy, Biochemical fractionation, IP + WB/MSMS) PMID 20133599
- GRIK3 (glutamate ionotropic receptor kainate type subunit 3): (Intact tissue, Antibody, Confocal) PMID 24858010
- HTR1A (5-hydroxytryptamine receptor 1A): (Cultured neurons, Non-neuronal tissue, Antagonist / agonist, Whole-cell patch clamp) PMID 10381597
- SLC6A3 (solute carrier family 6 member 3): (Intact tissue, Antibody, Electron Microscopy) PMID 8551328
- NGFR (nerve growth factor receptor): (Intact tissue, Antibody, Confocal) PMID 20433604
- KCNA4 (potassium voltage-gated channel subfamily A member 4): (Intact tissue, Antibody, Electron Microscopy) PMID 14615029
- VAPA (VAMP associated protein A): (Intact tissue, Antibody, Electron Microscopy) PMID 12160747
- KCNJ3 (potassium inwardly rectifying channel subfamily J member 3): (Intact tissue, Antibody, Electron Microscopy) PMID 19558451
- ADGRL1 (adhesion G protein-coupled receptor L1): (Intact tissue, Non-neuronal tissue, Over-expression, Antibody, Electron Microscopy, Confocal, Western blot, Biochemical fractionation) PMID 21724987
- CDH2 (cadherin 2): (Intact tissue, Antibody, Electron Microscopy, IP + WB/MSMS) PMID 8909549
- CXADR (CXADR cell adhesion molecule): (Intact tissue, Cultured neurons, Antibody, Western blot, Confocal) PMID 27629708
- SYT7 (synaptotagmin 7): (Intact tissue, Cultured neurons, Antibody, Electron Microscopy, Confocal, Microscopy, Western blot, Biochemical fractionation) PMID 11395007
- GABRA5 (gamma-aminobutyric acid type A receptor subunit alpha5): (Intact tissue, Antibody, Electron Microscopy) PMID 16998906
- HTR1B (5-hydroxytryptamine receptor 1B): (Intact tissue, Antibody, Electron Microscopy) PMID 10234032
- OPRD1 (opioid receptor delta 1): (Intact tissue, Antibody, Electron Microscopy) PMID 7666182
- GRIK5 (glutamate ionotropic receptor kainate type subunit 5): (Intact tissue, Antibody, Western blot, Biochemical fractionation) PMID 16903873; (Intact tissue, Antibody, Electron Microscopy) PMID 16360275; (Intact tissue, Antibody, Electron Microscopy) PMID 12954862
- SDC2 (syndecan 2): (Intact tissue, Antibody, Electron Microscopy) PMID 9660869
- DRD4 (dopamine receptor D4): (Intact tissue, Antibody, Electron Microscopy) PMID 14519509
- EPHB2 (EPH receptor B2): (Intact tissue, Antibody, Electron Microscopy, Western blot, Biochemical fractionation) PMID 18410519
- SLC1A6 (solute carrier family 1 member 6): (Intact tissue, Antibody, Electron Microscopy) PMID 23049999
- CADM1 (cell adhesion molecule 1): (Intact tissue, Antibody, Electron Microscopy) PMID 26687224
- OPRK1 (opioid receptor kappa 1): (Intact tissue, Antibody, Electron Microscopy) PMID 11746715
- VAPB (VAMP associated protein B and C): (Intact tissue, Antibody, Electron Microscopy) PMID 12160747
- GRIA2 (glutamate ionotropic receptor AMPA type subunit 2): (Intact tissue, Antibody, Electron Microscopy) PMID 15610164; (Intact tissue, Antibody, Western blot, Biochemical fractionation) PMID 16903873
- SLC6A2 (solute carrier family 6 member 2): (Intact tissue, Cultured neurons, Antibody, Electron Microscopy, Confocal) PMID 10753308
- TRPC1 (transient receptor potential cation channel subfamily C member 1): (Intact tissue, Antibody, Electron Microscopy) PMID 14614461
- GPR151 (G protein-coupled receptor 151): (Intact tissue, Antibody, Electron Microscopy) PMID 32098843
- SLC22A2 (solute carrier family 22 member 2): (Intact tissue, Antibody, Electron Microscopy, Confocal) PMID 23958595
- ANO2 (anoctamin 2): (Intact tissue, Antibody, Confocal) PMID 19474308
- P2RX3 (purinergic receptor P2X 3): (Intact tissue, Antibody, Western blot, Biochemical fractionation) PMID 26801076
- ERBB2 (erb-b2 receptor tyrosine kinase 2): (Intact tissue, Antibody, Confocal) PMID 24803543
- GRM3 (glutamate metabotropic receptor 3): (Intact tissue, Antibody, Electron Microscopy) PMID 11591452
- CHRM2 (cholinergic receptor muscarinic 2): (Intact tissue, Antibody, Electron Microscopy) PMID 8182478
- GRIN2A (glutamate ionotropic receptor NMDA type subunit 2A): (Intact tissue, Antibody, Electron Microscopy) PMID 19666514
- GABRR1 (gamma-aminobutyric acid type A receptor subunit rho1): (Intact tissue, Antibody, Electron Microscopy) PMID 9624589; (Intact tissue, Antibody, Confocal) PMID 23583111
- KCNC4 (potassium voltage-gated channel subfamily C member 4): (Intact tissue, Antibody, Electron Microscopy, Confocal, Wide-field fluorescence) PMID 15207333; (Intact tissue, Antibody, Confocal) PMID 14614103
- HTR3A (5-hydroxytryptamine receptor 3A): (Intact tissue, Antibody, Electron Microscopy) PMID 11876772; (Intact tissue, Antibody, Electron Microscopy) PMID 12592509
- ATP1A3 (ATPase Na+/K+ transporting subunit alpha 3): (Intact tissue, Antibody, Confocal) PMID 19082858; (Intact tissue, Antibody, Confocal) PMID 17220883
- CHRM4 (cholinergic receptor muscarinic 4): (Intact tissue, Antibody, Electron Microscopy) PMID 8182478
- SLC1A7 (solute carrier family 1 member 7): (Intact tissue, Antibody, Electron Microscopy) PMID 23049999
- GRIN1 (glutamate ionotropic receptor NMDA type subunit 1): (Intact tissue, Antibody, Electron Microscopy) PMID 19666514
- ADRA1A (adrenoceptor alpha 1A): (Intact tissue, Antibody, Electron Microscopy) PMID 22588352
- CACNA1E (calcium voltage-gated channel subunit alpha1 E): (Intact tissue, Antibody, Electron Microscopy) PMID 23015445
- FXYD6 (FXYD domain containing ion transport regulator 6): (Intact tissue, Cultured neurons, Antibody, Electron Microscopy, Microscopy, Western blot, Mass-spectrometry, Biochemical fractionation) PMID 24413018
- CHRNA4 (cholinergic receptor nicotinic alpha 4 subunit): (Intact tissue, Antibody, Western blot, Biochemical fractionation) PMID 24607281; (Intact tissue, Genetic transformation, Confocal) PMID 29114204
- ERBB4 (erb-b2 receptor tyrosine kinase 4): (Intact tissue, Antibody, Confocal) PMID 24803543; (Intact tissue, Antibody, Electron Microscopy, Confocal) PMID 20393464
- SCN11A (sodium voltage-gated channel alpha subunit 11): (Cultured neurons, Antibody, Confocal) PMID 19162133
- CHRNA7 (cholinergic receptor nicotinic alpha 7 subunit): (Intact tissue, Antibody, Electron Microscopy) PMID 11588172; (Intact tissue, Antagonist / agonist, Antibody, Electron Microscopy) PMID 23818597; (Intact tissue, Antibody, Western blot, Biochemical fractionation) PMID 24607281
- CHRM3 (cholinergic receptor muscarinic 3): (Intact tissue, Antibody, Electron Microscopy) PMID 8182478
- GRIA1 (glutamate ionotropic receptor AMPA type subunit 1): (Intact tissue, Antibody, Western blot, Biochemical fractionation) PMID 16903873
- ABCC8 (ATP binding cassette subfamily C member 8): (Intact tissue, Antibody, IP + WB/MSMS) PMID 14645230
- KCNJ9 (potassium inwardly rectifying channel subfamily J member 9): (Intact tissue, Antibody, Electron Microscopy) PMID 19558451
- WLS (Wnt ligand secretion mediator): (Intact tissue, Antibody, Electron Microscopy) PMID 19837038
- EPHA4 (EPH receptor A4): (Intact tissue, Antibody, Electron Microscopy, Western blot, Biochemical fractionation) PMID 18410519
- ADORA1 (adenosine A1 receptor): (Intact tissue, Antibody, Electron Microscopy) PMID 16952160
- CHRNB2 (cholinergic receptor nicotinic beta 2 subunit): (Intact tissue, Antibody, Western blot, Biochemical fractionation) PMID 24607281
- SLC6A11 (solute carrier family 6 member 11): (Intact tissue, Antibody, Electron Microscopy) PMID 24368619; (Intact tissue, Antibody, Electron Microscopy) PMID 25120439
- SLC6A5 (solute carrier family 6 member 5): (Intact tissue, Cultured neurons, Antibody, Electron Microscopy, Confocal, Western blot, Biochemical fractionation) PMID 19374720; (Intact tissue, Antibody, Electron Microscopy) PMID 7751957
- GPER1 (G protein-coupled estrogen receptor 1): (Intact tissue, Antibody, Electron Microscopy) PMID 26941383
- DRD5 (dopamine receptor D5): (Intact tissue, Antibody, Electron Microscopy) PMID 19750130
- GRIN2D (glutamate ionotropic receptor NMDA type subunit 2D): (Intact tissue, Antibody, Confocal) PMID 9174077
- KCNC3 (potassium voltage-gated channel subfamily C member 3): (Intact tissue, Antibody, Electron Microscopy) PMID 20857303
- PSEN2 (presenilin 2): (Intact tissue, Antibody, Western blot, Biochemical fractionation) PMID 20126630
- SLC6A4 (solute carrier family 6 member 4): (Intact tissue, Antibody, Electron Microscopy) PMID 10460242
- PRRT2 (proline rich transmembrane protein 2): (Intact tissue, Cultured neurons, Over-expression, Antibody, Confocal, Western blot, Biochemical fractionation) PMID 27052163
- KCNA1 (potassium voltage-gated channel subfamily A member 1): (Intact tissue, Antibody, Confocal) PMID 14614103
- PSEN1 (presenilin 1): (Intact tissue, Antibody, Western blot, Biochemical fractionation) PMID 20126630
- EFNB2 (ephrin B2): (Cultured neurons, Antibody, Confocal) PMID 19915143
- KCNC1 (potassium voltage-gated channel subfamily C member 1): (Intact tissue, Antibody, Electron Microscopy) PMID 20857303; (Intact tissue, Antibody, Confocal) PMID 14614103
- GABBR2 (gamma-aminobutyric acid type B receptor subunit 2): (Intact tissue, Antibody, Electron Microscopy, Microscopy) PMID 14657159
- HTR7 (5-hydroxytryptamine receptor 7): (Intact tissue, Antibody, Electron Microscopy) PMID 16082681

Synaptic term: integral component of presynaptic membrane
Identifier: GO:0099056
Parent terms: under presynaptic membrane
